MP_ABNORMAL_VESTIBULOCOCHLEAR_GANGLION_MORPHOLOGY
Mus musculus, MSigDB 2026.2.Mm, Mammalian Phenotype Ontology

any structural anomaly of the group of neuron cell bodies associated with the eighth cranial nerve during embryogenesis; splits in later development to form the cochlear and vestibular ganglia

Exact source: MP:0003703

Members (17):
Rdh10, Chd7, Foxi3, Pou4f3, Ptch1, Mcoln3, Hoxa1, Pax2, Ntf3, Fgf3, Chrd, Aldh1a2, Six1, Tbx1, Shh, Erbb4, Fgfr2
